Organism: Homo sapiens
Source: Probes & Drugs

Targets (14):
- AMPC: biochemical pActivity 4.05
- CYP3A4 (cytochrome P450 family 3 subfamily A member 4): biochemical pActivity 4.4
- SLC6A3 (solute carrier family 6 member 3): biochemical pActivity 5.7
- CYP2D6 (cytochrome P450 family 2 subfamily D member 6 (gene/pseudogene)): biochemical pActivity 8.2
- SCN3A (sodium voltage-gated channel alpha subunit 3): biochemical pActivity 5.57
- CYP1A2 (cytochrome P450 family 1 subfamily A member 2): biochemical pActivity 5.0
- LMNA (lamin A/C): biochemical pActivity 6.3
- KCNH2 (potassium voltage-gated channel subfamily H member 2): biochemical pActivity 5.27
- DRD3 (dopamine receptor D3): biochemical pActivity 5.26
- SCN1A (sodium voltage-gated channel alpha subunit 1): biochemical pActivity 5.57
- GAA (alpha glucosidase): biochemical pActivity 6.8
- CHRM2 (cholinergic receptor muscarinic 2): biochemical pActivity 4.79
- SCN2A (sodium voltage-gated channel alpha subunit 2): biochemical pActivity 5.57
- HTR1A (5-hydroxytryptamine receptor 1A): biochemical pActivity 5.53

Compound: BUTACAINE
